# phosphoribosylaminoimidazolesuccinocarboxamide synthase activity

Organism: Candida albicans SC5314
Source: Gene Ontology annotations
Aspect: molecular function
Evidence codes: IBA biological aspect of ancestor; IGI genetic interaction; NAS non-traceable author statement

Catalysis of the reaction: 5-amino-1-(5-phospho-D-ribosyl)imidazole-4-carboxylate + L-aspartate + ATP = (2S)-2-[5-amino-1-(5-phospho-beta-D-ribosyl)imidazole-4-carboxamido]succinate + ADP + 2 H+ + phosphate.

Genes annotated directly (1):
- ADE1 (phosphoribosylaminoimidazolesuccinocarboxamide synthase): enables, NAS PMID:6358187; IGI with SGD:S000000070 PMID:3062368; IBA

Identifier: GO:0004639
Parent terms: is a acid-amino acid ligase activity
